# racemase and epimerase activity, acting on carbohydrates and derivatives (GO:0016857)

Organism: Drosophila melanogaster
Source: FlyEnrichr library GO Molecular Function 2018
Set type: genes annotated to a Gene Ontology molecular function

Genes (11):
CG10996, CG32444, CG9008, Gale, Gmer, CG4988, CG32445, CG10467, Hsepi, Rpe, Gip
